Compound: SKF 83822
Species: Homo sapiens
Database: Probes & Drugs

Targets (12):
- ADRA2C (adrenoceptor alpha 2C): biochemical pActivity 6.06
- ALOX15 (arachidonate 15-lipoxygenase): biochemical pActivity 4.8
- DRD1 (dopamine receptor D1): biochemical pActivity 9.28; cellular pActivity 9.28
- DRD2 (dopamine receptor D2): biochemical pActivity 6.92
- DRD3 (dopamine receptor D3): biochemical pActivity 6.48
- DRD5 (dopamine receptor D5): biochemical pActivity 8.0
- HSD17B10 (hydroxysteroid 17-beta dehydrogenase 10): biochemical pActivity 5.7
- HTR2A (5-hydroxytryptamine receptor 2A): biochemical pActivity 6.0
- KDM4E (lysine demethylase 4E): biochemical pActivity 4.85
- MAPK1 (mitogen-activated protein kinase 1): biochemical pActivity 4.4
- PKM (pyruvate kinase M1/2): biochemical pActivity 4.85
- TSHR (thyroid stimulating hormone receptor): biochemical pActivity 5.2
